protein-disulfide reductase (glutathione) activity
Caenorhabditis elegans, Gene Ontology annotations

Catalysis of the reaction: 2 glutathione + protein-disulfide = glutathione disulfide+ protein-dithiol.

Identifier: GO:0019153
Synonyms: protein-disulphide reductase (glutathione) activity
Parent terms: is a protein-disulfide reductase activity; is a oxidoreductase activity, acting on a sulfur group of donors, disulfide as acceptor
Aspect: molecular function
Evidence codes: IEA electronic annotation

Genes annotated directly (3):
- dnj-27 (DnaJ homolog subfamily C member 10;Thioredoxin domain-containing protein): enables, IEA
- txdc-12.2 (Thioredoxin domain-containing protein): enables, IEA
- txdc-12.1 (Thioredoxin domain-containing protein): enables, IEA
